Relations of Homo sapiens METTL26 in MSigDB transcription factor motif sets, through Pathway Commons

METTL26 has its expression controlled by BPTF; IRF7; NF1; PAX8.